Organism: Homo sapiens
Source: DSigDB
Evidence: PubChem bioassay activity

Targets (6):
- CYP2C19 (cytochrome P450 family 2 subfamily C member 19): Potency 10.0 uM
- CYP3A4 (cytochrome P450 family 3 subfamily A member 4): Potency 12.5893 uM; Potency 25.1189 uM
- PLA2G7 (phospholipase A2 group VII)
- GLS (glutaminase): Potency 3.1623 uM
- CYP1A2 (cytochrome P450 family 1 subfamily A member 2)
- CYP2C9 (cytochrome P450 family 2 subfamily C member 9): Potency 2.5119 uM; Potency 10.0 uM

Compound: Dihydrocapsaicin
